PPP3CB
Homo sapiens, miEAA, miRTarBase mature

microRNAs (18):
hsa-miR-6818-5p, hsa-miR-3189-5p, hsa-miR-30a-5p, hsa-miR-30c-5p, hsa-miR-3920, hsa-miR-181a-2-3p, hsa-miR-30b-5p, hsa-miR-6769a-3p, hsa-miR-6509-3p, hsa-miR-5699-5p, hsa-miR-10b-5p, hsa-miR-29a-5p, hsa-miR-30d-5p, hsa-miR-30e-5p, hsa-miR-1178-3p, hsa-miR-4758-3p, hsa-miR-5093, hsa-miR-875-3p
